small molecule binding
Danio rerio, Gene Ontology annotations

Binding to a small molecule, any low molecular weight, monomeric, non-encoded molecule.

Identifier: GO:0036094
Parent terms: is a binding
Child terms with annotated genes: acyl binding (2); selenium binding (4); oxygen binding (9); vitamin binding (75); ion binding (3370); organic acid binding (72); alcohol binding (34); hydroxyapatite binding (1); monosaccharide binding (27); quinone binding (11); quaternary ammonium group binding (14); metal cluster binding (41); heterocyclic compound binding (1757)
Aspect: molecular function
Further genes annotated only to more specific terms: 3483
Evidence codes: IEA electronic annotation

Genes annotated directly (3):
- mettl17 (methyltransferase like 17): enables, IEA
- osbp (oxysterol binding protein): enables, IEA
- osbp2b (oxysterol binding protein 2b): enables, IEA
